Gene set: PMC2440498 F1
Species: Homo sapiens
Database: Enrichr library PFOCR Pathways 2023
Study: PMC2440498
Set type: genes read from a pathway figure of a published paper
Resource: https://pfocr.wikipathways.org/

Genes (9):
TBK1, TLR1, TRAF6, IRF3, TIRAP, TLR6, TLR4, MYD88, TLR2
